GO term: beta barrel protein insertion into mitochondrial outer membrane
Species: Saccharomyces cerevisiae S288C
Database: Gene Ontology annotations
Description: The import of beta barrel proteins from the cytosol and their insertion into the mitochondrial outer membrane.
Identifier: GO:7770063
Synonyms: TOM-SAM pathway
Parent terms: is a intracellular protein transport; is a protein insertion into mitochondrial outer membrane; is a protein localization to mitochondrion; is a protein localization to membrane; is a mitochondrial protein import pathway
Aspect: biological process
Evidence codes: IPI physical interaction

Genes annotated directly (2):
- TIM10 (protein transporter TIM10): involved in, IPI with POR1 PMID:30445040
- TIM9 (protein transporter TIM9): involved in, IPI with POR1 PMID:30445040
